Organism: Homo sapiens
Source: Enrichr library GO Biological Process 2026
Set type: genes annotated to a Gene Ontology biological process
Resource: http://www.geneontology.org/

Genes (399):
PLS3, FZD1, CBX7, FOXJ1, PARD3, H2AP, ADD2, SPTY2D1, PARVA, PDE4DIP, NLGN3, CAPZA2, MYO7B, EZH2, H2AC4, GPM6B, CD2AP, RAC1, AXIN1, NDUFAF1, H2AX, REPS2, KDM2B, PHF1, CFAP46,
BAG6, CCDC146, IL2RB, DLG4, SHROOM1, SYCP2, CBX6, H2AZ2, VPS13B, SIN3A, TEAD1, RTN1, WAS, FAM107A, AIF1, NLGN2, PDGFA, HOATZ, TRAF1, CFAP58, H3-4, TSPAN4, NLGN1, HES5, SUZ12,
MGA, KMT2D, SMARCA5, RBPMS, CREBBP, VCPIP1, PICALM, BAP1, HES1, YTHDF1, GEMIN5, RHOD, SMARCAD1, CD40, EZH1, DPYSL3, RSF1, TEX15, TINF2, VAMP3, GK2, H2AC20, RP1, OCLN, HORMAD1,
APBA1, SHOC1, LMNB2, CBX8, YAP1, PCLO, BAIAP2, CYFIP2, RTN4, WASF3, KMT2A, LMNA, CBX3, BAIAP2L1, TOGARAM1, EZR, LIMS1, PPIH, PARVB, SH3BP1, H3C1, PKP1, FANCA, ARL6IP1, CAPG,
CDHR5, TGFB1, ELOB, ELANE, SYCE3, CD247, ESPNL, EPOP, FSCN3, CFAP61, H2AC14, DNAJB13, TAPBP, CSNK2A2, TEX11, VAMP2, WNT3A, SUV39H1, NLGN4X, DNAJB12, THSD4, H2AC18, OTX2, KLC3, UBR2,
TNP1, H2AC21, AP2M1, P3H4, MACROH2A2, CBX2, CARD10, CALD1, LIMA1, SPAG17, CD3G, MICAL1, LRGUK, TUBGCP4, OPHN1, LLGL1, JCHAIN, SPACA9, ZW10, TEX12, IRGM, MAX, MACROH2A1, GAS6, CALML4,
HMGB1, CBX4, HAS2, TFDP1, SIRT1, L3MBTL1, H3-3A, SPEF1, SPAG16, TLCD1, MAGI1, GSN, CFAP74, RIMS1, HDAC8, PTPRD, TTLL3, QSOX1, SCIN, BECN1, TCAP, SHROOM2, SLC7A9, H3Y1, STK25,
RSPH1, SMARCA1, DMTN, G2E3, SLC2A1, HDAC1, CLDN14, FSCN2, CAPN3, SPTBN1, CAPZA1, PAWR, H3C13, CLDN3, YTHDF2, SHANK1, CORO1B, YTHDF3, HSF1, YAF2, H2AJ, PPID, PARVG, STK33, EPPK1,
HMGA2, PKP2, H3-5, PHC2, STK36, WASF1, CSNK2B, SLC25A46, H2AC1, E2F6, H2AC7, H2AC12, MYO1B, CFAP91, SMARCA4, RBBP4, CCDC40, IKBKG, RANBP9, PHC3, CLDN19, H2AB1, TRAF2, RSPH6A, LCP1,
ARMC12, RBBP7, LMNB1, ANK3, JHY, PTK2B, BSN, KPNA3, JARID2, IFT56, PHC1, PPARGC1A, MYO9A, ILK, FAS, TUBGCP2, HAS1, POLE3, PFN4, RTN3, BAIAP2L2, PPP2R1A, MITF, HORMAD2, H2AC25,
CENPA, EPS8, AEBP2, NEFH, TFAP4, PADI4, QRICH2, PCDH17, BMI1, WNT7A, PARD6B, RB1, CFAP206, PCGF5, SYCE1, VIL1, CD3E, SMARCA2, BAHD1, SOX9, RAC3, SIRT2, HDAC2, TBC1D21, C1orf146,
H3-7, MTSS2, WASL, MDM4, GEMIN2, APC, CD74, MDM2, PIERCE1, FGB, ACD, KIFAP3, H2AB2, SYCE2, STAG3, VDAC3, HFE, CSNK2A1, DNAJB14, TRIP13, TLCD2, ZFYVE27, WDR19, AIF1L, CEP290,
BCORL1, HACD1, H3Y2, KNTC1, TIAM1, H1-0, NCKAP1L, HAS3, DHX9, AXDND1, LIN7A, PCGF3, DNAAF1, RSPH9, CBX1, NAPG, FGG, TTLL8, CDC42, USH1C, ELN, LAMC1, RSPH4A, PIERCE2, H2AC11,
SUV39H2, CCDC181, VMP1, PALS2, BCOR, STX7, CBX5, CCDC66, PHF19, LPXN, H2AC6, RHOA, KRT14, CFAP65, DMD, DARS1, BBLN, NHERF2, RYBP, YWHAZ, PCGF2, FANCC, LCOR, UHRF1, PML,
SNX9, ABCA3, ESPN, H2AL3, ADD1, EED, NIFK, SKP1, FGA, NLGN4Y, IL1RAP, CDHR2, TP53, HYDIN, ANKS4B, SCMH1, RP1L1, NEDD9, GRHL2, RNF2, LIMD2, WNT5A, RING1, PLS1, TEAD2,
RTN2, GORASP2, SYCP1, NEMF, MATN1, PDCD10, DET1, CFAP53, WIPF1, CPLANE2, H2AZ1, NHERF1, DRC4, PEX14, PCGF6, AUTS2, NCKAP1, MTF2, MPO, PCGF1, L3MBTL2, FSCN1, POT1, DVL1

Gene list: Cellular Component Assembly (GO:0022607)
